RUNX1T1 (RUNX1 partner transcriptional co-repressor 1)
Homo sapiens, RegNetwork

Targets (32):
- HDAC1 (histone deacetylase 1)
- NCOR2 (nuclear receptor corepressor 2)
- ID1 (inhibitor of DNA binding 1)
- RUNX1T1 (RUNX1 partner transcriptional co-repressor 1)
- NCOR1 (nuclear receptor corepressor 1)
- CBFA2T3 (CBFA2/RUNX1 partner transcriptional co-repressor 3)
- ID3 (inhibitor of DNA binding 3)
- KPNA1 (karyopherin subunit alpha 1)
- SIN3A (SIN3 transcription regulator family member A)
- HDAC8 (histone deacetylase 8)
- KPNB1 (karyopherin subunit beta 1)
- HSP90AA1 (heat shock protein 90 alpha family class A member 1)
- UBQLN4 (ubiquilin 4)
- JUP (junction plakoglobin)
- ABI3 (ABI family member 3)
- TCF4 (transcription factor 4)
- BCL6 (BCL6 transcription repressor)
- PRKAR2A (protein kinase cAMP-dependent type II regulatory subunit alpha)
- CSF1R (colony stimulating factor 1 receptor)
- CEBPA (CCAAT enhancer binding protein alpha)
- TCF3 (transcription factor 3)
- SPI1 (Spi-1 proto-oncogene)
- ATN1 (atrophin 1)
- HDAC3 (histone deacetylase 3)
- IL3 (interleukin 3)
- WBP11 (WW domain binding protein 11)
- ZNF652 (zinc finger protein 652)
- TAF9B (TATA-box binding protein associated factor 9b)
- NECAB2 (N-terminal EF-hand calcium binding protein 2)
- BRME1 (break repair meiotic recombinase recruitment factor 1)
- ZBTB16 (zinc finger and BTB domain containing 16)
- GFI1 (growth factor independent 1 transcriptional repressor)
